Organism: Homo sapiens
Source: miEAA, miRPathDB GO Cellular component mature

microRNAs (5):
hsa-miR-17-5p, hsa-miR-323a-3p, hsa-miR-493-3p, hsa-miR-494-3p, hsa-miR-582-5p

microRNA set: protein phosphatase type 1 complex
